Organism: Homo sapiens
Source: Human Phenotype Ontology gene annotations

Genes with this phenotype in their diseases (3):
- CAMK2B (calcium/calmodulin dependent protein kinase II beta): intellectual developmental disorder, autosomal dominant 54 (OMIM:617799, 1/10)
- RBM10 (RNA binding motif protein 10): TARP syndrome (ORPHA:2886, very rare)
- SYT1 (synaptotagmin 1): infantile hypotonia-oculomotor anomalies-hyperkinetic movements-developmental delay syndrome (OMIM:618218, 1/11); Infantile hypotonia-oculomotor anomalies-hyperkinetic movements-developmental delay syndrome (ORPHA:522077, occasional)

Phenotype: Athetoid cerebral palsy
A type of cerebral palsy characterized by slow, involuntary muscle movement and mixed muscle tone.
Identifier: HP:0011445
Parent terms: is a Abnormality of extrapyramidal motor function; is a Cerebral palsy
